Organism: Homo sapiens
Source: Enrichr library PFOCR Pathways 2023
Set type: genes read from a pathway figure of a published paper
Resource: https://pfocr.wikipathways.org/

Genes (9):
BACH1 CDH1 CDH2 GRB2 HMGA2 MYC TGFBR1 TGFBR2 ZEB1

Gene set: PMC6405305 F1
Study: PMC6405305
